NCIH650
Homo sapiens, Harmonizome dataset CCLE Cell Line Gene Mutation Profiles

disease: bronchioalveolar carci- noma; non-small cell lung cancer (lung primary) (Cell Line Ontology, CLO_0008101)

Set type: cell line
Association: gene-cell line associations by mutation of gene in cell line
Measurement: gene mutation by hybrid capture sequencing

Genes (304):
JAG2 APC WRN ACACA MTUS2 EGFR NAV3 FLT4 ADAM17 TUFT1 TAOK2 SPEN CSMD3 ADAM6 PIK3C2G DSTYK TG CSF3R IRAK3 NCAM1 GRK1 TP53 PIP4K2A TNFRSF4 ZAP70
HDAC3 SBDS NPR1 CIITA ARNT KIT ETV1 INHBA ADGRG4 MSH3 EPHA8 MYLK2 TENM1 ROBO1 ATM CDKL5 LRP1B TRIP13 IKZF1 FN1 PRKDC FBN2 GRIA3 CHD8 SEMA3B
OR2L13 RPS6KA5 UNC79 CASP7 TRIM67 DCLK2 FANCE SMARCA4 FLT1 BRCA2 LSP1 TNRC6B CHD5 EPHA7 PBX1 TRIM33 ABL2 LRRK2 NUP214 PAX8 EDN1 ITGAV VPS13B TIE1 ITGA7
TTBK1 PCP4L1 PDGFRA PTPRU SPEG NEK5 PRKCB KLK7 TRIM42 NOTCH4 PKN3 KMT2C PTPRD FANCM STK31 URB2 JUNB HNRNPA2B1 NEK3 NRK ANKK1 PPARD RUNX2 WDHD1 HIF1A
MGA RARB BLM FZD1 MARK2 BAG4 UBR5 CEP43 MAPKBP1 LTBR CYFIP1 CLTCL1 ULK4 LIF PDE4DIP NR1H2 ILK ZNF521 IRS1 NTRK2 RPS6KL1 FLI1 RPS6KA4 LAMA1 NPM1
ERN2 ERCC2 ALK COL14A1 GUCY2C OBSCN PTGS2 PIK3C2A NUDT11 FMO4 DBF4 STRADA TNFSF10 HECW1 GRAMD1B NACA PDGFRB CDH2 VCPIP1 ERCC3 TOP2B TAF15 SMAD2 MYT1 POU2AF1
CREB3L2 KDM5A CDX2 ACKR3 ETV6 CASP9 MAML3 REL MAP4K3 HDAC4 ADGRB3 NSD1 DYRK4 PIK3C2B FLT3 MAP3K4 NUP133 LZTR1 MYCL CCNA1 CARD11 BCL11A PDGFA TGFB1 PIKFYVE
PRKCH MSH6 LRRC7 MAP3K14 MN1 CREBBP HNRNPH1 TXK LTO1 AR LRP2 GPC3 AURKC HNF1A ZNF608 AAK1 KLK3 CNTN5 CARS1 NIN NPAP1 CAMK4 COL3A1 SPTAN1 DAPK1
EPHA6 RELA CCDC50 TTN TRPS1 ERLIN2 MYLK GRIN2B TLX3 KALRN SP1 PRKCG PLCB2 TPPP BCR CIT TRRAP ASTN1 LGR5 BIRC2 PI4KA ITGB1 RASA3 ADAMTS2 MAP3K5
F8 TEK SMG1 NFIA PAK3 MAPK14 ADAM28 PAX3 ALPK1 ALPK2 GNAS BMP4 PKHD1 SCRIB RBPJ TOX KRAS CHD9 GAB1 FMN2 VEGFC RPS6KA2 NF2 LIMK1 KAT7
KIAA1549 DFFB CHL1 CSF1R MAP3K1 LIFR PIK3R1 ACVRL1 HOXA9 TNNI3K NBN DTX1 TOP1 PAPPA TAL1 LMTK3 ING1 SCYL2 FGFR3 ID1 AKAP9 FLNB ADARB2 PKN2 GUCY1A2
MECOM GLYAT AGAP2 RIMS2 GLI2 MTOR ZBTB16 CUBN MET CDK6 SRF PIK3CG EP300 TNN PRKD1 TBK1 ELF4 SYK USP6 NEK9 PXDN FLNC CTSV PRKG1 PPP3CB
GRK3 STK24 BTG1 GOPC
